# tRNA (guanine-N7)-methylation

Organism: Macaca mulatta
Source: Gene Ontology annotations
Aspect: biological process
Evidence codes: IEA electronic annotation

The process whereby a guanine in a tRNA is methylated at the N7 position of guanine.

Genes annotated directly (2):
- METTL1 (methyltransferase 1, tRNA methylguanosine): involved in, IEA
- WDR4 (WD repeat domain 4): involved in, IEA

Identifier: GO:0106004
Parent terms: is a tRNA methylation; is a RNA (guanine-N7)-methylation
